# hsa-miR-215

Organism: Homo sapiens
Source: miRecords validated targets

Validated targets (4):
- DTL (denticleless E3 ubiquitin protein ligase adapter): PMID 20433742
- WNK1 (WNK lysine deficient protein kinase 1): PMID 20813867
- TYMS (thymidylate synthetase): PMID 20433742
- DHFR (dihydrofolate reductase): PMID 20433742
